PDA
Caenorhabditis elegans, Alliance of Genome Resources curated wild-type expression

Neuron class of one motor neuron, process in dorsal cord, same as Y cell in hermaphrodite, Y.a in male.

Identifier: WBbt:0004386
Parent terms: is a motor neuron; is a preanal ganglion neuron

Genes expressed here (46):
- ace-2 (Carboxylic ester hydrolase): (Nematoda Life Stage, in situ reporter) PMID:12911746; (Nematoda Life Stage, in situ reporter) PMID:26705699
- ace-3 (Carboxylic ester hydrolase): (Nematoda Life Stage, in situ reporter) PMID:18308937; (Nematoda Life Stage, in situ reporter) PMID:26705699; 1 more
- ace-4 (Carboxylic ester hydrolase): (Nematoda Life Stage, in situ reporter) PMID:18308937; (Nematoda Life Stage, in situ reporter) PMID:26705699
- ceh-100 (Homeobox domain-containing protein): (L4 larva Ce, expression assay) PMID:32814896
- ceh-18 (Homeobox protein ceh-18;POU domain protein): (L4 larva Ce, in situ reporter) PMID:32814896
- ceh-21 (Homeobox protein ceh-21): (L4 larva Ce, in situ reporter) PMID:32814896
- ceh-30 (Homeobox protein ceh-30): (L4 larva Ce, in situ reporter) PMID:32814896
- ceh-38 (Homeobox protein ceh-38;One cut domain family member): (L4 larva Ce, in situ reporter) PMID:32814896
- ceh-39 (Homeobox protein ceh-39): (L4 larva Ce, in situ reporter) PMID:32814896
- ceh-41 (Homeobox domain-containing protein): (L4 larva Ce, in situ reporter) PMID:32814896
- ceh-44 (Homeobox protein cut-like ceh-44): (L4 larva Ce, expression assay) PMID:32814896
- ceh-48 (One cut domain family member): (L4 larva Ce, in situ reporter) PMID:32814896
- ceh-58 (Homeobox domain-containing protein): (L4 larva Ce, expression assay) PMID:32814896
- ceh-6 (Homeobox protein ceh-6): (L4 larva Ce, in situ reporter) PMID:32814896
- ceh-74 (Homeobox domain-containing protein): (L4 larva Ce, in situ reporter) PMID:32814896
- ceh-82 (Homeobox domain-containing protein): (L4 larva Ce, in situ reporter) PMID:32814896
- ceh-88 (Homeobox domain-containing protein): (L4 larva Ce, in situ reporter) PMID:32814896
- ceh-89 (Homeodomain-only protein): (L4 larva Ce, expression assay) PMID:32814896
- cho-1 (High-affinity choline transporter 1): (Nematoda Life Stage, in situ reporter) PMID:26705699
- cog-1 (Homeobox domain-containing protein): (L4 larva Ce, in situ reporter) PMID:32814896; (Nematoda Life Stage, expression assay) PMID:18308937; 1 more
- dop-2 (Dopamine receptor 2): (Nematoda Life Stage, in situ reporter) PMID:14568548
- egl-5 (Homeobox protein egl-5): (Nematoda Life Stage, in situ reporter) PMID:35226663; (L4 larva Ce, in situ reporter) PMID:32814896; 1 more
- exc-7 (RRM domain-containing protein): (newly molted young adult hermaphrodite Ce, expression assay) PMID:32550450
- exp-1 (Gamma-aminobutyric acid receptor exp-1): (Nematoda Life Stage, in situ reporter) PMID:18308937; (larva Ce, in situ reporter) PMID:28041904
- flp-12 (FMRF-Like Peptide): (Nematoda Life Stage, in situ reporter) PMID:15236235
- flp-7 (TPMQRSSMVRF-amide 2): (Nematoda Life Stage, in situ reporter) PMID:15236235
- hst-3.1 (Sulfotransferase domain-containing protein): (Nematoda Life Stage, in situ reporter) PMID:23451335
- itr-1 (Inositol 1,4,5-trisphosphate receptor itr-1): (Nematoda Life Stage, in situ reporter) PMID:11237590; (Nematoda Life Stage, in situ reporter) PMID:10499793
- jmjd-3.1 (JmjC domain-containing protein;Lysine-specific demethylase jmjd-3.1): (Nematoda Life Stage, in situ reporter) PMID:25124442
- kvs-1 (BTB domain-containing protein): (Nematoda Life Stage, in situ reporter) PMID:12533541
- lgc-35 (Gamma-aminobutyric acid receptor subunit beta): (Nematoda Life Stage, in situ reporter) PMID:25673867
- lin-29 (C2H2-type domain-containing protein;Zinc finger transcription factor lin-29): (L4 larva Ce, expression assay) PMID:30599092; (adult Ce, expression assay) PMID:30599092
- lin-41 (Protein lin-41): (Nematoda Life Stage, expression assay) PMID:35622497
- plr-1 (putative E3 ubiquitin-protein ligase plr-1): (Nematoda Life Stage, in situ reporter) PMID:25448694
- riok-1 (Serine/threonine-protein kinase RIO1): (Nematoda Life Stage, in situ reporter) PMID:24929033
- ser-2 (G-protein coupled receptors family 1 profile domain-containing protein;Tyramine receptor Ser-2): (Nematoda Life Stage, in situ reporter) PMID:15569254
- set-2 (Histone-lysine N-methyltransferase set-2): (Nematoda Life Stage, in situ reporter) PMID:25124442
- srx-3 (7TM GPCR serpentine receptor class x (Srx) domain-containing protein): (Nematoda Life Stage, in situ reporter) PMID:29293491
- unc-17 (Vesicular acetylcholine transporter unc-17): (Nematoda Life Stage, in situ reporter) PMID:26705699
- unc-3 (Transcription factor unc-3): (Nematoda Life Stage, in situ reporter) PMID:26705699
- unc-8 (Degenerin unc-8): (Nematoda Life Stage, in situ reporter) PMID:9010209; (Nematoda Life Stage, in situ reporter) PMID:33378642
- unc-9 (Innexin;Innexin unc-9): (Nematoda Life Stage, in situ reporter) PMID:19621339
- wdr-5.1 (WD repeat-containing protein wdr-5.1): (Nematoda Life Stage, in situ reporter) PMID:25124442
- wrk-1 (Ig-like domain-containing protein): (Nematoda Life Stage, in situ reporter) PMID:19341471
- zag-1 (Zinc finger E-box-binding homeobox protein zag-1): (L4 larva Ce, in situ reporter) PMID:32814896; (Nematoda Life Stage, in situ reporter) PMID:30291162
- zfh-2 (Zinc Finger and Homeobox;Zinc finger homeobox protein 4;Zinc finger protein): (L4 larva Ce, expression assay) PMID:32814896
